Organism: Mus musculus
Source: Gene Ontology annotations
Aspect: molecular function
Evidence codes: ISO sequence orthology

Genes annotated directly: enables, ISO (8):
Cyp2j11 Cyp2j12 Cyp2j13 Cyp2j5 Cyp2j6 Cyp2j7 Cyp2j8 Cyp2j9

GO term: arachidonate 5,6-epoxygenase activity
Catalysis of an NADPH- and oxygen-dependent reaction that converts arachidonic acid to cis-5,6-epoxyeicosatrienoic acid.
Identifier: GO:0106301
Synonyms: arachidonic acid 5,6-epoxygenase activity
Parent terms: is a arachidonate epoxygenase activity
